# Nervous System Malformations

Organism: Mus musculus
Source: Rat Genome Database disease ontology annotations
Further genes annotated only to more specific terms: 1168
Evidence codes: EXP inferred from experiment; ISO sequence orthology

Structural abnormalities of the central or peripheral nervous system resulting primarily from defects of embryogenesis.

Genes annotated directly (294):
- Syt1: ISO from ClinVar PMID:25741868
- Mapk8ip3: ISO from ClinVar PMID:25741868
- Scn11a: ISO from ClinVar PMID:28492532
- Mylk: ISO from ClinVar PMID:25741868
- Smpd1: ISO from ClinVar PMID:25741868
- Foxg1 (forkhead box G1): ISO from ClinVar PMID:19564653
- Chd5: ISO from ClinVar PMID:25741868
- Pepd: ISO from ClinVar PMID:10721675
- Rnaseh2b: ISO from ClinVar PMID:16845400
- Braf: ISO from ClinVar PMID:16439621
- Pgap2 (post-GPI attachment to proteins 2): ISO from ClinVar PMID:25741868
- Sart3 (squamous cell carcinoma antigen recognized by T cells 3): ISO from ClinVar PMID:37296101
- Huwe1 (HECT, UBA and WWE domain containing 1): ISO from ClinVar PMID:25741868
- Dyrk1a: ISO from ClinVar PMID:25741868
- Clcn4: ISO from ClinVar PMID:25741868
- Cr2: ISO from ClinVar PMID:28492532
- Tbck: ISO from ClinVar PMID:16199547
- Bmpr1b: ISO from ClinVar PMID:28492532
- Nrxn1: ISO from ClinVar PMID:25741868
- Cnot1: ISO from ClinVar PMID:25741868
- Setd5: ISO from ClinVar PMID:16757948
- Ryr1: ISO from ClinVar PMID:12668474
- Gpc3: ISO from ClinVar PMID:25741868
- Scn4a: ISO from ClinVar PMID:1310898
- Pik3r2: ISO from ClinVar PMID:28492532
- Scn8a: ISO from ClinVar PMID:25741868
- Npr2 (natriuretic peptide receptor 2): ISO from ClinVar PMID:28492532
- Arid1a: ISO from ClinVar PMID:25741868
- Trmt10a: ISO from ClinVar PMID:24204302
- Hcn4 (hyperpolarization-activated, cyclic nucleotide-gated K+ 4): ISO from ClinVar PMID:25741868
- Wdr62: ISO from ClinVar PMID:25741868
- Adgrg1 (adhesion G protein-coupled receptor G1): ISO from ClinVar PMID:15044805
- Ppp2r1a: ISO from ClinVar PMID:28492532
- Irf2bp2: ISO from ClinVar PMID:28492532
- Kcnq5: ISO from ClinVar PMID:25741868
- Kcnv2: ISO from ClinVar PMID:17896311
- Fgfr3: ISO from ClinVar PMID:10053006
- Gjb2: ISO from ClinVar PMID:10204859
- Phip: ISO from ClinVar PMID:16199547
- Spred1 (sprouty protein with EVH-1 domain 1, related sequence): ISO from CTD PMID:17704776
- Pafah1b1: ISO PMID:1754098
- Setbp1: ISO from ClinVar PMID:21037274
- Arhgef9 (CDC42 guanine nucleotide exchange factor 9): ISO from ClinVar PMID:28492532
- Smc1a: ISO from ClinVar PMID:25741868
- Rfc1: ISO from ClinVar PMID:25741868
- Plekhg5: ISO from ClinVar PMID:28492532
- Kctd7: ISO from ClinVar PMID:25741868
- Scn1a: ISO from ClinVar PMID:17054684
- Cacna1d: ISO from ClinVar PMID:25741868
- Pqbp1: ISO from ClinVar PMID:25741868
- Tlk2 (tousled-like kinase 2 (Arabidopsis)): ISO from ClinVar PMID:28492532
- Clpb: ISO from ClinVar PMID:25597511
- Hoxb1 (homeobox B1): ISO from CTD PMID:10529420
- Snap25: ISO from ClinVar PMID:25741868
- Wwox: ISO from ClinVar PMID:25741868
- Mecp2: ISO from ClinVar PMID:10508514
- Wdr45: ISO from ClinVar PMID:23687123
- Kdm5c: ISO from ClinVar PMID:25741868
- Grin2b: ISO from ClinVar PMID:25741868
- Ryr2 (ryanodine receptor 2, cardiac): ISO from ClinVar PMID:23861362
- Alg1: ISO from ClinVar PMID:20679665
- Col12a1: ISO from ClinVar PMID:25741868
- Exosc3: ISO from ClinVar PMID:18414213
- Samd9l: ISO from ClinVar PMID:25741868
- Actb: ISO from CTD PMID:22366783
- Snx14: ISO from ClinVar PMID:25439728
- Dgkz: ISO from ClinVar PMID:28492532
- Adnp: ISO from ClinVar PMID:25741868
- Plod1: ISO from ClinVar PMID:10874315
- Trp53rka: ISO from ClinVar PMID:25741868
- Trit1: ISO from ClinVar PMID:25741868
- Spast: ISO from ClinVar PMID:20932283
- Ltbp2: ISO from ClinVar PMID:28492532
- Mthfr: ISO from ClinVar PMID:25741868
- Polg: ISO from ClinVar PMID:11555352
- Pgap1: ISO from ClinVar PMID:25741868
- Kmt2d: ISO from ClinVar PMID:16199547
- Slc22a5: ISO from ClinVar PMID:20208395
- Trpm7: ISO from ClinVar PMID:25741868
- Szt2: ISO from ClinVar PMID:25741868
- Stag1 (STAG1 cohesin complex component): ISO from ClinVar PMID:25741868
- Trappc9: ISO from ClinVar PMID:2000476
- Mecr: ISO from ClinVar PMID:17576681
- Max: ISO from ClinVar PMID:25741868
- Diaph1: ISO from ClinVar PMID:25741868
- Kcnb1: ISO from ClinVar PMID:25741868
- Nalcn (sodium leak channel, non-selective): ISO from ClinVar PMID:25741868
- Ophn1: ISO from ClinVar PMID:25741868
- Cln6: ISO from ClinVar PMID:25741868
- Slc6a1: ISO from ClinVar PMID:25741868
- Map2k2: ISO from ClinVar PMID:16439621
- Iqsec2: ISO from ClinVar PMID:21686261
- Dcx: ISO from ClinVar PMID:25741868
- Traf3 (TNF receptor-associated factor 3): ISO from ClinVar PMID:28492532
- Atrx: ISO from ClinVar PMID:25741868
- Naxd: ISO from ClinVar PMID:25741868
- Pten: ISO from ClinVar PMID:12085208
- Mlycd: ISO from ClinVar PMID:25741868
- Jmjd1c (jumonji domain containing 1C): ISO from ClinVar PMID:28492532
- Pla2g6: ISO from ClinVar PMID:25741868
- Zfyve26: ISO from ClinVar PMID:25741868
- Wac: ISO from ClinVar PMID:25741868
- Col4a1: ISO from ClinVar PMID:17078022
- Trio: ISO from ClinVar PMID:25741868
- Ank3 (ankyrin 3, epithelial): ISO from ClinVar PMID:25741868
- Csf1r: ISO from ClinVar PMID:22197934
- Neb: ISO from ClinVar PMID:25741868
- Smarcal1 (SNF2 related chromatin remodeling ATPase like 1): ISO from ClinVar PMID:25741868
- Kmt2e: ISO from ClinVar PMID:25741868
- Pcdh19: ISO from ClinVar PMID:19214208
- Macf1: ISO from ClinVar PMID:25741868
- Shank3: ISO from ClinVar PMID:25188300
- Scnn1b: ISO from ClinVar PMID:25741868
- Sugct: ISO from ClinVar PMID:18925613
- Cpt2: ISO from ClinVar PMID:12673791
- Abcc8: ISO from ClinVar PMID:10204114
- Tnxb: ISO from ClinVar PMID:25741868
- Gldc: ISO from ClinVar PMID:22171071
- Kcnq3: ISO from ClinVar PMID:28492532
- Cyp2u1: ISO from ClinVar PMID:25741868
- Gjc2: ISO from ClinVar PMID:15192806
- Ndufv1: ISO from ClinVar PMID:10080174
- Hoxa1: ISO from CTD PMID:10529420
- Chd2: ISO from ClinVar PMID:25741868
- Kit: ISO from ClinVar PMID:25741868
- Ccdc78: ISO from ClinVar PMID:25741868
- Dld: ISO from ClinVar PMID:11186938
- Sh3tc2: ISO from ClinVar PMID:18414213
- Kcnc1: ISO from ClinVar PMID:25741868
- Kcnj10: ISO from ClinVar PMID:25741868
- Bard1: ISO from ClinVar PMID:24033266
- Pomgnt1: ISO from ClinVar PMID:25741868
- Trp73: EXP from CTD PMID:24190996
- Cradd: ISO from ClinVar PMID:25741868
- Aire (autoimmune regulator): ISO from ClinVar PMID:18682433
- Chrnb2: ISO from ClinVar PMID:26467025
- Pura: ISO from ClinVar PMID:25439098
- Btd: ISO from ClinVar PMID:10206677
- Ntng2: ISO from ClinVar PMID:25741868
- Eif2b2: ISO from ClinVar PMID:21307862
- Coq8a: ISO from ClinVar PMID:18319072
- Ap4e1: ISO from ClinVar PMID:21620353
- Ap4m1: ISO from ClinVar PMID:25741868
- Clcn2: ISO from ClinVar PMID:25741868
- Brca2: ISO from ClinVar PMID:11927503
- Pnkp: ISO from ClinVar PMID:20118933
- Dnmt1: ISO from ClinVar PMID:28492532
- Lrba: ISO from ClinVar PMID:28492532
- Ikbkg: ISO from ClinVar PMID:25741868
- Nexmif: ISO from ClinVar PMID:25741868
- Lama1: ISO from ClinVar PMID:25741868
- Pigg: ISO from ClinVar PMID:25741868
- Myt1l: ISO from ClinVar PMID:25741868
- Asah1: ISO from ClinVar PMID:25741868
- Axin2: ISO from ClinVar PMID:21472303
- mt-Tp: ISO from ClinVar PMID:31965079
- Fig4: ISO from ClinVar PMID:28492532
- Ferry3: ISO from ClinVar PMID:25741868
- Nlrp12: ISO from ClinVar PMID:28492532
- Pnpla6 (patatin-like phospholipase domain containing 6): ISO from ClinVar PMID:25741868
- mt-Tt (tRNA threonine, mitochondrial): ISO from ClinVar PMID:31965079
- Slc25a22: ISO from ClinVar PMID:25741868
- Arhgef15: ISO from ClinVar PMID:28492532
- Kansl1 (KAT8 regulatory NSL complex subunit 1): ISO from ClinVar PMID:25741868
- Lztr1: ISO from ClinVar PMID:24362817
- Slc6a9 (solute carrier family 6 (neurotransmitter transporter, glycine), member 9): ISO from ClinVar PMID:25741868
- Ddx3x: ISO from ClinVar PMID:25741868
- Zbtb18: ISO from ClinVar PMID:25741868
- Pacs1: ISO from ClinVar PMID:28492532
- Ptpn11: ISO from ClinVar PMID:11704759
- Rusc2 (RUN and SH3 domain containing 2): ISO from ClinVar PMID:25741868
- Ampd2: ISO from ClinVar PMID:25741868
- Chit1: ISO from ClinVar PMID:25741868
- Spg11: ISO from ClinVar PMID:18079167
- Vldlr: ISO from ClinVar PMID:25741868
- Crbn: ISO from CTD PMID:27751757
- Tubb5: ISO from ClinVar PMID:25741868
- Tsen54: ISO from ClinVar PMID:25741868
- Erlin2: ISO from ClinVar PMID:25741868
- 2700049A03Rik: ISO from ClinVar PMID:25741868
- Col5a1: ISO from ClinVar PMID:28492532
- Cubn: ISO from ClinVar PMID:25741868
- Tcf12: ISO from ClinVar PMID:23354436
- Grin1: ISO from ClinVar PMID:27164704
- Tbcd: ISO from ClinVar PMID:25741868
- B4galt7: ISO from ClinVar PMID:28492532
- Camsap1: ISO from ClinVar PMID:25741868
- Vps13a: ISO from ClinVar PMID:12404112
- Csnk2b: ISO from ClinVar PMID:25741868
- Aff2: ISO from ClinVar PMID:25741868
- Cacna1a: ISO from ClinVar PMID:10024348
- Bmpr1a: ISO from ClinVar PMID:25741868
- Cars2: ISO from ClinVar PMID:17576681
- Pak3: ISO from ClinVar PMID:25741868
- Blm (Bloom syndrome, RecQ like helicase): ISO from ClinVar PMID:25741868
- Hexa: ISO from ClinVar PMID:12108829
- Gch1: ISO from ClinVar PMID:25741868
- Ctnnb1: ISO from ClinVar PMID:25741868
- Tuba1a: ISO from ClinVar PMID:25741868
- Dlg3: ISO from ClinVar PMID:25741868
- Lias: ISO from ClinVar PMID:17576681
- Nsd1: ISO from ClinVar PMID:25741868
- L2hgdh: ISO from CTD PMID:15385440
- Med12: ISO from ClinVar PMID:25741868
- Zbtb20: ISO from ClinVar PMID:25741868
- Tnfrsf13b: ISO from ClinVar PMID:17697196
- Dars2 (aspartyl-tRNA synthetase 2 (mitochondrial)): ISO from ClinVar PMID:17384640
- Tmem94: ISO from ClinVar PMID:25741868
- Cep290 (centrosomal protein 290): ISO from ClinVar PMID:16682970
- Ighmbp2: ISO from ClinVar PMID:28492532
- Abca4: ISO from ClinVar PMID:10413692
- Tpp1: ISO from ClinVar PMID:25741868
- Slc25a46 (solute carrier family 25, member 46): ISO from ClinVar PMID:17576681
- Actg1 (actin, gamma, cytoplasmic 1): ISO from CTD PMID:22366783
- Nf1: ISO from ClinVar PMID:10678181
- Ocrl: ISO from ClinVar PMID:16381338
- Slc17a5: ISO from ClinVar PMID:25741868
- Pax3 (paired box 3): ISO from CTD PMID:7556916
- Epm2a: ISO from ClinVar PMID:25741868
- Atl1 (atlastin GTPase 1): ISO from ClinVar PMID:25741868
- Slc6a8: ISO from ClinVar PMID:16199547
- Cic: ISO from ClinVar PMID:25741868
- Pex6: ISO from ClinVar PMID:28492532
- Ntrk1: ISO from ClinVar PMID:10982191
- Camk2b: ISO from ClinVar PMID:25741868
- Kmt5b: ISO from ClinVar PMID:25741868
- Aldh18a1: ISO from ClinVar PMID:28492532
- 1600014C10Rik: ISO from ClinVar PMID:21981780
- Tbc1d24 (TBC1 domain family, member 24): ISO from ClinVar PMID:24291220
- Hsd17b4: ISO from ClinVar PMID:25741868
- Cit: ISO from ClinVar PMID:25741868
- Col5a2: ISO from ClinVar PMID:28492532
- Nthl1 (nth (endonuclease III)-like 1 (E.coli)): ISO from ClinVar PMID:25741868
- Morc2a: ISO from ClinVar PMID:25741868
- Vps4a: ISO from ClinVar PMID:25741868
- Cltc: ISO from ClinVar PMID:25741868
- Galc: ISO from ClinVar PMID:16607461
- Ranbp2: ISO from ClinVar PMID:25741868
- Kcnma1: ISO from ClinVar PMID:25741868
- Cask: ISO from ClinVar PMID:25741868
- Mvk: ISO from ClinVar PMID:25741868
- Dsp: ISO from ClinVar PMID:25741868
- Arx (aristaless related homeobox): ISO from ClinVar PMID:28492532
- Lamb1: ISO from ClinVar PMID:23472759
- Atp1a2 (ATPase, Na+/K+ transporting, alpha 2 polypeptide): ISO from ClinVar PMID:28492532
- Mcph1: ISO from ClinVar PMID:20978018
- Gatad2b: ISO from ClinVar PMID:25741868
- Fuca1: ISO from ClinVar PMID:10094192
- Reln (reelin): ISO PMID:10973257
- Prkar1a: ISO from ClinVar PMID:21651393
- Nprl3: ISO from ClinVar PMID:17576681
- Cacna1s (calcium channel, voltage-dependent, L type, alpha 1S subunit): ISO from ClinVar PMID:11034874
- Trappc12: ISO from ClinVar PMID:25741868
- Depdc5: ISO from ClinVar PMID:23542697
- Kif1a (kinesin family member 1A): ISO from ClinVar PMID:25741868
- Mboat7: ISO from ClinVar PMID:24033266
- Ncdn: ISO from ClinVar PMID:25741868
- Micu1: ISO from ClinVar PMID:24336167
- Nod2: ISO from ClinVar PMID:11385576
- Ptch1: ISO from ClinVar PMID:25741868
- Fbn1: ISO from ClinVar PMID:24033266
- Aspm: ISO from ClinVar PMID:19028728
- Ep300 (E1A binding protein p300): ISO from ClinVar PMID:25741868
- Mcoln1: ISO from ClinVar PMID:11030752
- Ash1l: ISO from ClinVar PMID:25741868
- Chek2: ISO from ClinVar PMID:10617473
- H1f4 (H1.4 linker histone, cluster member): ISO from ClinVar PMID:23945933
- Ift74: ISO from ClinVar PMID:25741868
- Fgd1: ISO from CTD PMID:11093277
- Tsc2: ISO from ClinVar PMID:17304050
- Dync1h1 (dynein cytoplasmic 1 heavy chain 1): ISO from ClinVar PMID:22368300
- Zeb2: ISO from ClinVar PMID:16053902
- Vps13d (vacuolar protein sorting 13D): ISO from ClinVar PMID:25741868
- Gaa: ISO from ClinVar PMID:11071489
- Agrn: ISO from ClinVar PMID:25741868
- Stat4 (signal transducer and activator of transcription 4): ISO from ClinVar PMID:25741868
- Bicd2: ISO from ClinVar PMID:28492532
- Nfia: ISO from ClinVar PMID:25741868
- Gjb1: ISO from ClinVar PMID:10071100
- Drp2: ISO from ClinVar PMID:25741868
- Pdha1: ISO from ClinVar PMID:25741868
- Fa2h: ISO from ClinVar PMID:15337768
- Gfap: ISO from ClinVar PMID:11138011
- Bap1: ISO from ClinVar PMID:25741868
- Naa15: ISO from ClinVar PMID:25741868
- Capn3: ISO from ClinVar PMID:25741868
- Poc1a: ISO from ClinVar PMID:25741868
- Pigt: ISO from ClinVar PMID:25741868
- Pax6: ISO from CTD PMID:19329571
- Puf60: ISO from ClinVar PMID:25741868
- mt-Tv: ISO from ClinVar PMID:31965079
- Ankrd11: ISO from ClinVar PMID:25741868
- Hnf1a: ISO from ClinVar PMID:25741868
- Vrk1: ISO from ClinVar PMID:18414213

Genes annotated directly: ISO from ClinVar (25):
Afg3l2 Ahdc1 Atp2b1 Bcap31 Deaf1 Eef2 Fbxw11 Galnt2 Gnb1 Grin2d Hnrnpu Ifih1 mt-Atp6 mt-Cytb mt-Nd4 Nrxn3 Polr3b Pomt2 Setd1b Son Tanc2 Tbx1 Tcf4 Tsc1 Wdr81

Identifier: DOID:9006534
Synonyms: ABNORMALITY OF THE NERVOUS SYSTEM; Congenital Anomalies, Nervous System; Cranioschises; Cranioschisis; Nervous System Abnormalities; Nervous System Abnormality
Parent terms: is a nervous system disease; is a Congenital Abnormalities
Child terms with annotated genes: hereditary sensory and autonomic neuropathy (23); Aicardi-Goutieres syndrome (11); Athabaskan brainstem dysgenesis syndrome (1); NFIA-related disorder (1); septooptic dysplasia (11); developmental delay, dysmorphic facies, and brain anomalies (1); cerebellar hypoplasia (80); early onset progressive encephalopathy with brain atrophy and thin corpus callosum (1); neurodevelopmental disorder with progressive spasticity and brain abnormalities (1); neurodevelopmental disorder with white matter abnormalities and gait disturbance (1); brain malformation renal syndrome (1); neural tube defect (175); neurodevelopmental disorder with midbrain and hindbrain malformations (1); microcephaly, growth deficiency, seizures, and brain malformations (1); complex cortical dysplasia with other brain malformations (1061); syndromic microphthalmia 3 (2); syndromic microphthalmia 6 (1); Dandy-Walker syndrome (45); Neurodevelopmental Disorder with Seizures and Brain Abnormalities (1); Neurodevelopmental Disorder with or without Autistic Features and/or Structural Brain Abnormalities (1); Agenesis of Corpus Callosum (279); Neurodevelopmental Disorder with Alopecia and Brain Abnormalities (1); Central Nervous System Vascular Malformations (36); Central Nervous System Cysts (42); NEURODEVELOPMENTAL DISORDER WITH HYPERKINETIC MOVEMENTS, SEIZURES, AND STRUCTURAL BRAIN ABNORMALITIES (1); Neurodevelopmental Disorder with Epilepsy, Cataracts, Feeding Difficulties, and Delayed Brain Myelination (1); NEURODEVELOPMENTAL DISORDER WITH SEIZURES, HYPOTONIA, AND BRAIN IMAGING ABNORMALITIES (1); NEURODEVELOPMENTAL DISORDER AND STRUCTURAL BRAIN ANOMALIES WITH OR WITHOUT SEIZURES AND SPASTICITY (1); BRAIN ABNORMALITIES, NEURODEGENERATION, AND DYSOSTEOSCLEROSIS (1); HEART AND BRAIN MALFORMATION SYNDROME (1); Neurodevelopmental Disorder and Language Delay with or Without Structural Brain Abnormalities (1); GENITOURINARY AND/OR BRAIN MALFORMATION SYNDROME (1); NEURODEVELOPMENTAL DISORDER WITH HYPOTONIA AND CHARACTERISTIC BRAIN ABNORMALITIES (1); NEURODEVELOPMENTAL DISORDER WITH HYPOTONIA, FEEDING DIFFICULTIES, FACIAL DYSMORPHISM, AND BRAIN ABNORMALITIES (1); NEURODEGENERATION, INFANTILE-ONSET, WITH OPTIC ATROPHY AND BRAIN ABNORMALITIES (1)
